Organism: Homo sapiens
Source: ChEA3 tissue library, adipose
Content: genes co-expressed with the factor in samples of this tissue

Co-expressed genes (300):
TFDP2, ZNF704, SMARCA2, NTRK2, COBLL1, PPP1R9A, SORBS1, EBF1, ARHGEF6, MRTFB, BCL2, CEP126, AC013461.1, SOX5, PTPN11, APBB2, ITSN1, AMOT, DIAPH2, ATP2B4, DDR2, ARHGAP21, MOB3B, SOS1, PREX2,
SIK2, CACHD1, KIF16B, FREM1, FOXJ3, WNK1, NCOA1, FIGN, CFLAR, ATP9A, SESTD1, YPEL2, GHR, PLEKHM3, PARD3B, GRK3, TENM1, ZNF366, DNM3, PDZD2, SP1, RGS22, BICRAL, PPP1R12B, TSHZ2,
EPB41L2, AFF1, ITSN2, PTGER3, SHROOM4, TAF8, PER3, KIF13A, THRB, CAPS2, KDM3B, PTPRM, KLF8, TRMT10B, TNRC6A, STARD9, GOLGA4, PTGR2, KIAA1671, CEP112, ARHGEF7, SNX1, JHY, ADAM22, THSD7B,
PALM2AKAP2, ANKRD40, PPM1L, TACC1, ABLIM1, RNF180, LRRC8C, DYNC2I1, FOXO1, ATF7IP, KLHL3, ANOS1, USF3, DNAAF9, FBXO25, ARID4A, GNAL, GSE1, MTMR12, FZD4, DMAC2L, PCYOX1, TCEANC2, EIF4EBP2, PCDHB16,
ACADSB, GPR155, POU2F1, RNF150, KANSL1L, DPP8, RBM28, RBMS2, LPGAT1, FYCO1, RMND5A, MARF1, RAB30, ITGA1, MYOM1, DMD, NSD3, MAST4, NFIB, SCAI, GPATCH8, PIK3CB, KAT6B, PLXNA4, MAGI1,
GABRE, ATXN1L, OGA, DDI2, ATOSA, NR2C2, FOXN3, RNPC3, FAM13A, C2CD2, RASGRF2, COL25A1, LVRN, CEP68, FLT1, DDHD2, MDM4, EFCAB14, TRIM66, SH3D19, TCF4, FGF13, MARK1, ZNF621, ZNF662,
ABCA5, CELF2, TTC3P1, ARPP19, DOCK9, PIKFYVE, DRC9, ZNF592, UTRN, DICER1, ANKHD1-EIF4EBP3, THSD7A, SETD7, NBPF19, NRIP1, GAB2, RNF38, SHE, ASPA, CPM, SNTB2, B4GALNT2, PHLDB1, ZNF431, ZSCAN30,
PCDHB13, GABPB2, FRY, CASP10, CLASP2, MSH3, YIPF6, PCYT1A, ELK4, CRY2, NPIPB4, GOLGB1, FRMD4A, ANKRD12, RNF19A, SH3GLB1, MT-ND5, AFF2, PLEKHH2, CNTNAP3B, SASH1, TLCD2, QTMAN, CERT1, DGKE,
ZNF280D, AQP7, KAT2B, NHSL2, SECISBP2, MKLN1, DENND11, ASPH, TMTC1, TTC3, ANO3, KLHL24, MYCBP2, CYP2R1, DIP2C, HECW2, TACC2, TNS1, ZBTB44, NFIA, CDS2, AFDN, ZNF429, NBPF14, ERICH1,
MYO5C, POLI, NHLRC3, ASH1L, MAP4, ADCYAP1R1, SYNPO, ABCA10, FNIP2, PTGR3, UACA, EIF4E3, UVRAG, ABCC9, ACVR1C, DRC8, LAMA3, MASP2, CHRDL1, KCNB1, ZFP14, ZNF7, NBPF10, FBXL20, NUP214,
UBR3, SYNJ1, FAXDC2, PPP2R1B, GTF2I, NKTR, EXOC6B, TEAD1, AFF3, AKAP11, ZFP3, PTPN21, FPGT-TNNI3K, SERINC3, RUNX1T1, MYO6, BHLHE41, MCC, RBMS3, PTPRB, PCM1, ATG14, RAPGEF2, ZNF789, MPV17L,
EEF2K, FGD5, PCBD2, KDM7A, VKORC1L1, ZNF33A, PCDHB12, EPAS1, SCAF11, CD93, GALR1, GATAD2B, N4BP2L2, ZNF677, KMT2E, TJP1, PFKFB3, GTF2IRD2B, MTURN, ADRB2, UBN2, KLHDC10, CALM1, ZC3H6, TCF7L2

Transcription factor: AR (androgen receptor)
